4-trimethylammoniobutyraldehyde dehydrogenase (NAD+) activity
Xenopus tropicalis, Gene Ontology annotations

Catalysis of the reaction: 4-(trimethylamino)butanal + NAD+ + H2O = 4-(trimethylamino)butanoate + NADH + 2 H+.

Identifier: GO:0047105
Parent terms: is a aldehyde dehydrogenase (NAD+) activity
Aspect: molecular function
Evidence codes: IBA biological aspect of ancestor; IEA electronic annotation

Genes annotated directly (1):
- aldh9a1 (aldehyde dehydrogenase 9 family member A1): enables, IEA; IBA
